Organism: Rattus norvegicus
Source: Alliance of Genome Resources disease annotations
Evidence codes: IEA electronic annotation

Associated genes (1):
- Mbl2 (mannose binding lectin 2): implicated via orthology, IEA based on MBL2 (Hsa)

Disease: vulvovaginal candidiasis
A candidiasis that involves fungal infection of the vaginal mucous membranes in women caused by Candida albicans. The symptoms include intense vulval pruritus, burning, erythema and dyspareunia associated with a creamy white, curd-like discharge.
Identifier: DOID:2272
Synonyms: candidal cervix; candidal vulvovaginitis; candidiasis of vulva and vagina; monilial vaginitis; monilial vulvovaginitis; vulvovaginal candidiases
Parent terms: is a candidiasis; is a vulvovaginitis
